Organism: Homo sapiens
Source: ChEA3 tissue library, osteoblast
Content: genes co-expressed with the factor in samples of this tissue

Co-expressed genes (300):
SRSF11, RP11-295P9.13, ZNF10, ZNF251, ZNF224, FEM1B, ZNF84, SUN1, SPIN3, MYSM1, FNBP4, FAN1, ZNF655, RGL4, PJVK, NKTR, COLQ, CCDC146, ZNF248, TBC1D3B, CCNT2, CCDC39, ZFC3H1, PRPF39, RALGAPB,
ZNF577, GTF2I, UBXN4, DMTF1, RNPC3, MARCHF6, ZKSCAN8, OGT, PPIEL, TSSK4, OVGP1, TBC1D3P5, RCOR3, RIMKLB, DCAF17, PAXBP1, MRPS31P5, RBM5, FBN1, VPS36, GON4L, BTAF1, NSD3, KIAA0232, RBM39,
CRYGS, AF011889.5, DCAF8, ZDHHC17, YTHDC2, ZNF12, ZNF449, CREBZF, FAM13B, TTC14, RNF146, ATP11B, SLC38A2, LPGAT1, POGZ, CTD-2623N2.3, OGA, DDX5, RP11-632K20.7, CCNL2, NRBP2, TARBP1, ZFP28, LHX4, BTN2A3P,
NR2C1, RNF19A, FSTL1, PTPN21, DPY19L4, ACAD11, ZNF154, ZNF287, EXOG, REV1, DCAF10, INPP4A, THBS3, NFAT5, TIA1, IL18BP, ADCY6, SAXO4, SH3YL1, RNF103, WDR11, ZNF334, SCAF11, ZBED5, MEF2A,
IFITM10, SON, SPTAN1, GLS, VPS13A, NAPEPLD, ZNF45, ZNF671, ADAMTS10, GOLGA8B, CATSPERE, POMT1, SUPT7L, COG3, MASP2, IFT80, FBXO11, ZMAT3, GPR107, TSTD2, HGSNAT, PLEKHG4, GLT8D1, OR2C3, PNISR,
PTPRM, SMARCD3, ZFP90, RP4-800G7.2, LTB4R2, POLI, RP11-949J7.8, ZNF181, DAAM1, TTC13, BMPR2, TRAPPC11, FHIP1B, IL1RAP, CMTR2, DDX17, NBPF12, ZNF134, ZNF189, EBLN2, FCHSD2, MAN2A2, ARPC4-TTLL3, NPHP3, OTUD4,
RP1-290F12.3, LANCL1, NT5C2, RP11-295K3.1, GOLGA8A, TAF1, GPBP1L1, AHCYL2, GRAMD2B, IZUMO4, TMEM87A, CLCC1, ZNF514, MIA3, OCLM, ZNF302, ERCC6, SENP6, CMTM4, GOLGA6L5P, NPIPB4, SLC37A3, CCPG1, TBC1D19, RP11-927P21.5,
TEAD1, AHSA2P, VPS26B, CLDN18, ZNF846, PCDHB14, AC068279.3, ITFG1, TMEM168, IQSEC1, DGKD, PARP6, SS18, MED23, C2orf66, DAG1, PRP4K, PIGG, FAM8A1, PAFAH1B1, ZC3H7A, PGAP1, RP11-419C5.2, GGNBP2, SOS1,
KIAA0753, KMT5B, ZNF615, CAPN7, ADCY10P1, SEC31B, BCLAF3, RNF38, NCKAP1, RBP5, CSAD, GOLM2, FKTN, LATS1, UBN2, ZKSCAN1, RAB3GAP1, LIMA1, ZNF234, FYRD1, MON2, TMEM267, ITGA11, CRIPAK, MDGA1,
NF1, CYP2D6, DNAJB14, HECTD2, CDC16, WDR26, ZNF419, TRIM4, SGMS2, CYP2E1, OSBPL7, LTB4R, MPDZ, ZNF112, KIAA1671, SEL1L, RRN3P1, ZNF182, SF3B1, SLC44A2, ZMYM5, ATP6AP2, SLC9A5, CMAHP, PKD2,
ZNF18, BMS1P1, AFAP1, RP11-795F19.5, PREPL, RBM33, TM9SF3, WNK1, AGL, TBC1D29P, SS18L1, NEO1, METTL14, TTBK2, CROT, ZNF354C, ZFP62, RNF170, ZNF197, ANAPC4, INTS3, N4BP1, MFAP5, APBB3, RNF139,
GOLGA8J, BMS1P4, PDE9A, ZMYM6, USP48, FAM219B, VDAC1P8, DNAJC10, B3GALNT1, TP53INP1, TM9SF2, DOP1A, AC074141.3, THOC2, CAPRIN2, EIF4G3, GS1-124K5.10, ZNF662, ARHGEF10, SSUH2, RCAN2, USP25, ELP1, PEX1, AJUBA

Transcription factor: ZNF418 (zinc finger protein 418)
